neuropeptide processing
Bos taurus, Gene Ontology annotations

Any protein maturation process achieved by the cleavage of a peptide bond or bonds within a neuropeptide precursor. Processing leads to the attainment of the full functional capacity of the neuropeptide.

Identifier: GO:0061837
Parent terms: is a signaling receptor ligand precursor processing
Aspect: biological process
Evidence codes: IEA electronic annotation

Genes annotated directly (1):
- MME (membrane metalloendopeptidase): involved in, IEA
